purine-nucleoside phosphorylase activity
Schizosaccharomyces pombe, Gene Ontology annotations

Catalysis of the reaction: purine nucleoside + phosphate = purine + alpha-D-ribose 1-phosphate.

Identifier: GO:0004731
Parent terms: is a pentosyltransferase activity
Child terms with annotated genes: S-methyl-5-thioadenosine phosphorylase activity (1)
Aspect: molecular function
Evidence codes: IBA biological aspect of ancestor; IEA electronic annotation

Genes annotated directly (1):
- SPOM_SPAC1805.16C (purine nucleoside phosphorylase): enables, IEA; IBA

Further genes annotated to more specific terms (1):
mta1
